# intercellular adhesion molecule-1

Organism: Homo sapiens
Source: Harmonizome dataset GAD Gene-Disease Associations
Set type: disease
Association: gene-disease associations curated from genetic association studies
Measurement: genetic association by data aggregation from genome-wide association and other genetic association studies

disease cluster belonging to disease group other (Genetic Association Database)

Genes (12):
ABO ANKRD22 C9orf72 CNTN6 CSMD1 ICAM1 ICAM4 MAST4 MSH3 MTRNR2L2 STAMBPL1 ZIC5
